# BPNT1

Organism: Homo sapiens
Source: Harmonizome dataset Pathway Commons Protein-Protein Interactions
Set type: interacting protein
Association: protein-protein associations from low-throughput or high-throughput protein-protein interaction data
Measurement: association by data aggregation

3'(2'), 5'-bisphosphate nucleotidase 1. BPNT1, also called bisphosphate 3-prime-nucleotidase, or BPntase, is a member of a magnesium-dependent phosphomonoesterase family. Lithium, a major drug used to treat manic depression, acts as an uncompetitive inhibitor of BPntase. The predicted human protein is 92% identical to mouse BPntase. BPntase's physiologic role in nucleotide metabolism may be regulated by inositol signaling pathways. The inhibition of human BPntase may account for lithium-induced nephrotoxicity. [provided by RefSeq, Jul 2008] (NCBI Entrez Gene Database, 10380)

Genes (452):
ACACA, ACSL4, ACSS2, ACTA2, ACTB, ACTG1, ACTN1, ACTN4, ADD1, AGR2, AIMP1, AKT1, ALB, ALDOA, ALYREF, ANGPT2, ANKAR, ANPEP, ANXA1, ANXA11, ANXA2, ANXA7, AP1B1, AP2A2, AP2B1,
AP3S1, ARCN1, ARF1, ARFGEF2, ARHGAP1, ARHGDIB, ARHGEF10L, ARRB1, ASAH1, ASPH, ATP1A1, ATP1B3, ATP5F1A, ATP6V1B2, ATP6V1G2, ATP6V1H, BABAM2, BAG6, BOLA2, BZW1, BZW2, C11orf58, CAB39, CALB1, CALCOCO2,
CALM1, CALU, CAMK2G, CAND1, CAPG, CAPZA1, CAPZA2, CAPZB, CASP3, CBS, CCDC22, CD44, CD63, CD9, CDC42, CDCP1, CDIPT, CEP290, CES2, CFL1, CKB, CKM, CKMT1A, CLTA, CLTC,
CLTCL1, CNTNAP2, COASY, COBLL1, COG1, COG4, COG6, COPA, COPB1, COPB2, COPG1, COPG2, COPS2, COPS3, COPS4, COPS5, COPS6, COPS7A, COPS7B, COPS8, COPZ1, CPLX1, CRISPLD2, CSE1L, CST4,
CSTA, CTNNA1, CUL2, CUL3, CUL4A, CYFIP1, DCD, DCTN2, DDAH1, DNAAF5, DNAJA1, DNM1, DNM2, DPYSL2, DRC4, DRG1, DSG1, DSP, DSTN, DTD1, DTYMK, DYNC1H1, DYNLL1, ECH1, ECPAS,
EEF1A1, EFHD2, EHD1, EIF3M, EIF5A, ELMO1, EMD, ENO1, ENO3, EPB41L1, EPB41L2, EPCAM, ERC2, ESYT1, EXOC1, EXOC4, EZR, FANCD2, FANCI, FAR1, FASN, FBXO2, FCHO2, FH, FIG4,
FLG2, FLNA, FLNB, FLNC, FNTB, FSCN1, FUBP1, FYCO1, G6PD, GAPDH, GDI1, GDI2, GEMIN2, GEMIN4, GET3, GLMN, GNAI1, GNE, GPA33, GPC4, GPN1, GRB10, GSTM1, GUK1, HADHA,
HADHB, HBA2, HIRIP3, HLA-A, HMGB1, HNRNPA2B1, HNRNPF, HRNR, HSP90AA1, HSPA5, HSPA6, HSPA8, HSPA9, HSPB1, HUWE1, IGF2BP2, IGHG1, IKBKE, ILF3, IPO4, IPO5, IQCB1, IQGAP1, IQGAP2, IQGAP3,
ITGA11, ITGA2, ITGA3, ITGA6, ITGAV, ITGB1, ITGB4, ITGB5, IWS1, KIF5B, KLC4, KNTC1, KPNB1, KRAS, LAMP1, LAP3, LASP1, LDHA, LDHAL6A, LGALS4, LOX, LPCAT2, LTN1, MAG, MAP1B,
MAP7, MAPK3, MAPK8, MAPRE1, MCAM, MDH1, MIF, MINPP1, MOGS, MROH1, MRPL16, MSN, MSR1, MUC13, MVB12A, MX1, MYH11, MYH14, MYH9, MYL12A, MYL12B, MYL6, MYL6B, MYO1A, MYO1B,
MYO1C, MYO1E, MYO1F, MYO6, NADSYN1, NAP1L1, NCKAP1, NEDD4, NEFM, NPM1, NRF1, NTPCR, NUDT3, NUP188, OLA1, OSBP, OXCT1, OXSR1, PAFAH1B1, PAICS, PCBP1, PCNA, PCP4, PCP4L1, PDCD10,
PDCD6, PDIA3, PDXK, PEA15, PEBP1, PFDN2, PFKFB2, PFKL, PFKM, PFKP, PGAM1, PGD, PGK1, PHACTR4, PHGDH, PIP, PIP4K2C, PITPNB, PKM, PLA2G4A, PLCB3, PLCD3, PLEC, PLEK2, PLIN3,
PLS1, PPIA, PPIB, PPP2R1A, PPP3R1, PRDX1, PRKCA, PRKDC, PRPS2, PSMA1, PSMA2, PSMA3, PSMA4, PSMA5, PSMA6, PSMA7, PSMB1, PSMB2, PSMB3, PSMB5, PSMB6, PSMB7, PTER, PTGES2, PTPN11,
PTTG1IP, PYGB, QDPR, RAB10, RAB11A, RAB11B, RAB12, RAB14, RAB15, RAB1A, RAB35, RAB3C, RAB5B, RAB5C, RAB6A, RAB7A, RAC1, RAC2, RACK1, RAN, RCC2, RCN2, RDX, RHOB, RNH1,
RRAS, RRBP1, RSU1, SCP2, SDCBP, SEC16A, SEC23A, SEPTIN2, SEPTIN7, SEPTIN9, SERBP1, SERPINB1, SERPINB6, SERPINH1, SET, SGPL1, SGTA, SH3BGRL2, SKP1, SLC1A5, SLC25A11, SLC25A3, SLC2A1, SLC2A14, SLC2A3,
SLC5A3, SLC7A1, SMG1, SMN2, SNX2, SPATA24, SPTAN1, SPTBN1, SQOR, SRP14, SRP68, SRP72, ST13P4, STARD10, STAT1, STAT3, STRN3, STXBP1, SUMO2, SUPT16H, SVOPL, SYN2, SYNGR2, TAGLN2, TALDO1,
TFRC, THBS1, TKFC, TLN1, TMPO, TNPO1, TOMM34, TOMM70, TP53I3, TPI1, TPM3, TPT1, TRAF6, TRIM21, TRIM28, TTC39B, TUBA1A, TUBA1B, TUBA1C, TUBA4A, TUBA4B, TUBB, TUBB2A, TUBB3, TUBB4B,
TUBB6, TUBB8, TWF2, UBA1, UBC, UBE2K, UBE2O, UBE2V1, UBE3B, UBQLN1, UBQLN2, UBXN1, UCHL1, UNC45A, VAC14, VAMP2, VPS35, VSNL1, WASHC4, WDR11, XPO1, XPO5, XPO7, XPOT, YBX1,
YWHAB, ZW10

Link: http://www.ncbi.nlm.nih.gov/gene/10380
